microRNA set: Ascl1
Species: Mus musculus
Database: miEAA, TransmiR Transcription factors precursor

microRNAs (183):
mmu-let-7b, mmu-let-7c-2, mmu-mir-101c, mmu-mir-1191b, mmu-mir-12180, mmu-mir-12186, mmu-mir-12203, mmu-mir-1224, mmu-mir-1249, mmu-mir-125b-1, mmu-mir-128-1, mmu-mir-130a, mmu-mir-133b, mmu-mir-139, mmu-mir-143, mmu-mir-148b, mmu-mir-151, mmu-mir-1843a, mmu-mir-185, mmu-mir-1901, mmu-mir-1903, mmu-mir-1904, mmu-mir-191, mmu-mir-1936, mmu-mir-1943,
mmu-mir-1945, mmu-mir-1947, mmu-mir-1951, mmu-mir-1953, mmu-mir-1954, mmu-mir-1956, mmu-mir-200a, mmu-mir-200b, mmu-mir-206, mmu-mir-210, mmu-mir-2139, mmu-mir-219a-2, mmu-mir-22, mmu-mir-26a-1, mmu-mir-2861, mmu-mir-28c, mmu-mir-301a, mmu-mir-3060, mmu-mir-3062, mmu-mir-3065, mmu-mir-3067, mmu-mir-3074-2, mmu-mir-3076, mmu-mir-3084-1, mmu-mir-3089,
mmu-mir-30c-1, mmu-mir-30e, mmu-mir-3100, mmu-mir-3103, mmu-mir-3104, mmu-mir-325, mmu-mir-33, mmu-mir-338, mmu-mir-344-1, mmu-mir-344-2, mmu-mir-344c, mmu-mir-344f, mmu-mir-344g, mmu-mir-345, mmu-mir-350, mmu-mir-3569, mmu-mir-378a, mmu-mir-3960, mmu-mir-3971, mmu-mir-425, mmu-mir-429, mmu-mir-466f-4, mmu-mir-5046, mmu-mir-5104b, mmu-mir-5113,
mmu-mir-5124a, mmu-mir-5125, mmu-mir-5126, mmu-mir-5129, mmu-mir-5131, mmu-mir-5134, mmu-mir-5135, mmu-mir-5618, mmu-mir-5624, mmu-mir-582, mmu-mir-6347, mmu-mir-6351, mmu-mir-6352, mmu-mir-6374, mmu-mir-6387, mmu-mir-6398, mmu-mir-6402, mmu-mir-6403, mmu-mir-6416, mmu-mir-6540, mmu-mir-675, mmu-mir-677, mmu-mir-678, mmu-mir-681, mmu-mir-6896,
mmu-mir-6897, mmu-mir-691, mmu-mir-6910, mmu-mir-6912, mmu-mir-6916, mmu-mir-6917, mmu-mir-692-1, mmu-mir-6929, mmu-mir-6931, mmu-mir-6933, mmu-mir-694, mmu-mir-6943, mmu-mir-6951, mmu-mir-6952, mmu-mir-6965, mmu-mir-6969, mmu-mir-697, mmu-mir-6974, mmu-mir-6976, mmu-mir-698, mmu-mir-6982, mmu-mir-6988, mmu-mir-6990, mmu-mir-6993, mmu-mir-6994,
mmu-mir-6997, mmu-mir-6998, mmu-mir-6999, mmu-mir-7000, mmu-mir-7001, mmu-mir-7003, mmu-mir-7005, mmu-mir-7009, mmu-mir-7013, mmu-mir-7016, mmu-mir-7019, mmu-mir-7020, mmu-mir-7021, mmu-mir-7029, mmu-mir-7032, mmu-mir-7035, mmu-mir-7037, mmu-mir-705, mmu-mir-7052, mmu-mir-7055, mmu-mir-706, mmu-mir-7061, mmu-mir-7066, mmu-mir-7070, mmu-mir-7074,
mmu-mir-7076, mmu-mir-7080, mmu-mir-7084, mmu-mir-709, mmu-mir-7091, mmu-mir-7115, mmu-mir-7117, mmu-mir-7214, mmu-mir-7219, mmu-mir-7220, mmu-mir-7243, mmu-mir-762, mmu-mir-7651, mmu-mir-7653, mmu-mir-7656, mmu-mir-7662, mmu-mir-7664, mmu-mir-7681, mmu-mir-7685, mmu-mir-7687, mmu-mir-7688, mmu-mir-7689, mmu-mir-8095, mmu-mir-8102, mmu-mir-8106,
mmu-mir-8114, mmu-mir-8119, mmu-mir-876, mmu-mir-877, mmu-mir-9-2, mmu-mir-9-3, mmu-mir-935, mmu-mir-9b-2
